# Mental disorders

Organism: Homo sapiens
Source: Enrichr library DisGeNET
Set type: genes associated with a disease
Resource: https://www.disgenet.org

Genes (328):
ABCB1, ACE, ACSL6, ADARB1, ADCY7, ADCYAP1, ADCYAP1R1, ADH1B, ADRB2, AKT1, ALDH2, ALDH7A1, ANK3, ANKK1, ANOS1, APOD, APOE, ARHGEF7, ARRB2, ARSA, ARSD, ASCC1, ASMT, ASPM, ATCAY,
ATF3, ATF4, ATXN1, BAIAP2, BCL9, BDNF, BDNF-AS, BHLHE22, BRD1, C9orf72, CACNA1C, CACNA2D4, CACNB2, CADPS2, CALB1, CALCA, CALR, CARTPT, CCAR1, CCK, CD22, CD40, CECR, CHRFAM7A, CHRM2,
CHRM4, CHRNA4, CHRNA5, CHRNA7, CLOCK, CNP, CNR1, CNTNAP2, CNTNAP4, COMT, CRH, CRHBP, CRHR1, CSF2RB, CSMD1, CTCF, CTLA4, CTNND2, CYP2B6, CYP2C19, CYP2D6, DAOA, DAOA-AS1, DBH, DCLK1,
DDC, DEAF1, DEGS2, DGCR8, DIPK1A, DISC1, DISC1FP1, DISC2, DLG4, DMD, DNMT1, DNMT3B, DPYSL2, DRD2, DRD3, DRD4, DRD5, DTNBP1, DUSP2, DYRK1A, EAF2, EEF1B2P2, EGR3, ENDOU, EPHA3,
EPHB2, ERBB4, ERVW-1, ESR1, EXOSC6, F2RL3, FAAH, FAAH2, FEZ1, FGFR2, FKBP4, FKBP5, FMR1, FTO, FZD10, GABRA3, GABRB2, GAD1, GALNS, GAST, GCA, GCLC, GDNF, GFAP, GLI1,
GLT8D1, GMCL1, GMCL2, GNB1L, GPR52, GPR85, GRIA1, GRIK4, GRIN1, GRIN2A, GRIN2B, GRM5, GSC2, GSK3B, HDAC9, HSPG2, HTR1A, HTR1B, HTR2A, HTR2C, HTR3A, HTR3B, HTR5A, HTT, IDH1,
IER3, IFNA1, IFNA13, IFNA2, IL10, IL1B, IL1RN, IL6, ITIH3, KCNA3, KCNK10, KLF6, KLK8, KRT7, LDLRAD4, LINC02210-CRHR1, LMO3, LMX1B, LRFN5, LRRK2, MAG, MAGEL2, MAGI1, MANEA, MAOA,
MAOB, MAPK1, MARK1, MCPH1, MDD1, MECP2, MED12, MIR137, MIR182, MIR330, MIR484, MIR499A, MMP3, MTHFR, MYT1, MZB1, NALCN, NALCN-AS1, NCAM1, NCKAP5, NCOA6, NDE1, NDEL1, NDN, NFKB1,
NOS1, NOS1AP, NPAS3, NPY, NR2E1, NR3C1, NR3C2, NRCAM, NRG1, NRGN, NRXN1, NTF3, NTRK2, NUCB2, NUFIP2, NUP98, OFCC1, OLIG2, OPN5, OPRK1, OPRM1, OR2AG1, OXT, OXTR, PAGR1,
PAH, PARN, PAWR, PCDH11Y, PCLO, PCNT, PDE4B, PDLIM5, PDLIM7, PDYN, PHF8, PI4K2B, PI4KA, PINK1, PIP4K2A, PKMYT1, PLPPR4, PLXNA2, POMC, POU3F1, PPP2R2B, PRG1, PRKCA, PRKG1, PSD,
PSMA7, PSMD13, PSMD9, PSMG1, PTEN, PTGR1, PTH, PVALB, PWAR4, QKI, RAI1, RAPGEF5, RELN, REM1, REST, RGS4, RIN2, RIT2, RNF41, S100A10, S100B, SAGE1, SCLY, SCN8A, SCZD12,
SEMA6A, SERPINA4, SGCE, SHANK3, SIRT5, SLC1A1, SLC22A16, SLC6A15, SLC6A3, SLC6A4, SLITRK1, SMPD1, SNAP25, SP4, SPAST, SPG11, SPMAP2, SRGN, SRR, ST8SIA2, STMN1, STX1A, SULT4A1, SYT4, TACR1,
TAL1, TBX1, TDO2, TEMPS, TGM2, TMTC1, TPH1, TPH2, TREM1, TREM2, TRIM31, TRPC6, TSNAX, TSPO, TUBB4A, TYR, TYROBP, UCN, VGF, VIP, VLDLR, WFS1, XBP1, XK, YWHAH,
ZBTB20, ZNF41, ZNF804A
